# PMC2872207__F4

Organism: Homo sapiens
Source: Harmonizome dataset PFOCR Pathway Figure Associations 2023
Set type: pathway

Akt signaling pathway (Pathway Figure Optical Character Recognition, )

Genes (7):
MTOR, PDK1, PTEN, RHEB, RICTOR, TSC1, TSC2

Study: PMC2872207
Link: https://pfocr.wikipathways.org/figures/PMC2872207__F4.html
